Organism: Homo sapiens
Source: Harmonizome dataset GeneRIF Biological Term Annotations
Set type: biological term
Association: gene-biological term associations from literature-supported statements describing functions of genes
Measurement: association by literature curation

Genes (75):
RETN, LEP, FNDC5, TNNI3, EDN1, HIF1A, BOLA1, PTX3, HLA-G, FCGR2B, IGF1, MLXIP, PRKAB1, CAV1, IDO1, TNFSF13B, TNFSF11, TNFRSF1A, NOS3, ALDH1B1, FGA, PPARGC1A, DEFB4A, BAX, SLC2A3,
TLR2, BDNF, CNTF, IL2, CD36, NRF1, EPAS1, TGFB1, GHRL, SOD1, IFNG, TNFRSF1B, HNRNPA1, VEGFA, MLXIPL, ALDH2, LDHA, CRNDE, APOE, ALDH1A1, SLC2A4, ANO5, ACE, IL6, TLR4,
CYBA, IDH1, CRP, AGER, GH1, ACTN3, MSTN, HK2, LRP6, DEFA3, ADRB3, MTOR, PKLR, TNF, IL10, VDR, TP53, TNFRSF11B, FAAH, FTO, ADRB1, ADIPOQ, ADRB2, ATP5IF1, FH

Gene list: aerobic
